Organism: Mus musculus
Source: Gene Ontology annotations
Aspect: cellular component
Evidence codes: IDA direct assay; IEA electronic annotation; IMP mutant phenotype; ISO sequence orthology

Genes annotated directly (7):
- Cntnap2 (contactin associated protein-like 2): is active in, IDA PMID:32675284
- Grm4 (glutamate receptor, metabotropic 4): is active in, IDA PMID:32494600
- Grid2ip (glutamate receptor, ionotropic, delta 2 (Grid2) interacting protein 1): is active in, IDA PMID:18509461; IMP PMID:18509461
- Elavl2 (ELAV like RNA binding protein 2): is active in, ISO
- Ywhah (tyrosine 3-monooxygenase/tryptophan 5-monooxygenase activation protein, eta polypeptide): is active in, IDA PMID:15543142; IMP PMID:15543142
- Chd4 (chromodomain helicase DNA binding protein 4): is active in, ISO; IEA
- Ogt (O-linked N-acetylglucosamine (GlcNAc) transferase (UDP-N-acetylglucosamine:polypeptide-N-acetylglucosaminyl transferase)): is active in, ISO

GO term: cerebellar granule cell to Purkinje cell synapse
A synapse of a granule cell fiber onto the dendrites of a Purkinje cell in cerebellum.
Identifier: GO:0150048
Synonyms: cerebellar parallel fiber to Purkinje cell synapse
Parent terms: is a asymmetric, glutamatergic, excitatory synapse
